# MP_ENDOMETRIUM_HYPERPLASIA

Organism: Mus musculus
Source: MSigDB 2026.2.Mm, Mammalian Phenotype Ontology

increase in the number of normal cells in normal arrangement in the endometrium, typically resulting in increased size

Members (13):
- Brca1 (breast cancer 1, early onset)
- Chd2 (chromodomain helicase DNA binding protein 2)
- Brip1 (BRCA1 interacting protein C-terminal helicase 1)
- Chst10 (carbohydrate sulfotransferase 10)
- Cyp11b1 (cytochrome P450, family 11, subfamily b, polypeptide 1)
- Esr1 (estrogen receptor 1 (alpha))
- Cdc73 (cell division cycle 73, Paf1/RNA polymerase II complex component)
- Pten (phosphatase and tensin homolog)
- Cables1 (CDK5 and Abl enzyme substrate 1)
- Mcm8 (minichromosome maintenance 8 homologous recombination repair factor)
- Afp (alpha fetoprotein)
- Cdkn1b (cyclin dependent kinase inhibitor 1B)
- Errfi1 (ERBB receptor feedback inhibitor 1)

Exact source: MP:0009092
